Organism: Homo sapiens
Source: Enrichr library Rummagene transcription factors
Set type: gene sets mined from supplementary tables of open-access papers
Resource: https://rummagene.com/

Genes (505):
ABCC4, ABCC5, ABCE1, ACSM3, ADAM28, ADGRE2, ADGRE5, ADGRG6, AHNAK, AKR1A1, ALDOA, ALS2, ANAPC5, ANK1, ANKRD10, ANKRD26, ANP32E, ANXA7, AOAH, APP, AQR, ARAP2, ARHGAP27, ARHGAP30, ARHGEF12,
ARL15, ARL4C, ARMC8, ARPC3, ASTE1, ATF3, ATP5F1B, ATP5MC1, ATP5MJ, ATP5PF, ATP5PO, ATP8B4, BAALC, BAP1, BCL11A, BIRC3, BMP2K, BTG2, BUD31, CACNB2, CACYBP, CALCOCO2, CALN1, CAMK1D, CAMK2G,
CAP1, CASP3, CAST, CCM2, CCNL1, CCT2, CCT3, CCT6A, CCT7, CCT8, CD34, CD37, CD44, CD46, CD52, CD55, CD74, CD84, CDC23, CDC5L, CDK11A, CDK11B, CEBPZ, CERS2, CFAP20,
CFI, CHORDC1, CHP1, CIITA, CLIC1, CNBP, CNRIP1, COL24A1, COPS8, COX6B1, CPA3, CPPED1, CRHBP, CRIM1, CRIP2, CSDE1, CSF2RB, CSF3R, CSTB, CTNNBL1, CWC22, CXXC5, CYTH1, CYTH4, DAAM1,
DAD1, DCAF7, DCUN1D1, DENND11, DENND4A, DLC1, DNAJB6, DNAJC3, DNAJC6, DOCK8, DPH7, DPYD, DPYSL3, DRAM1, DUSP1, DUSP3, DUSP6, DYNC1LI2, EGR1, EIF3A, EIF3E, EIF3H, EIF3L, EIF3M, EIF4E,
EIF4G2, ELF1, ELL2, ELOVL5, EMB, EMP1, EPB41L3, EPRS1, ERGIC1, ERICH1, ERLIN1, ERLIN2, ETS2, EVI2B, F11R, FADS1, FBXO7, FCER1A, FHL1, FHL2, FKBP5, FLNB, FLT3, FNBP1, FOS,
FOSB, FREM1, FTH1, GALNT1, GATA1, GATA3, GBP1, GBP2, GBP3, GDE1, GDI2, GGCT, GIMAP7, GLIPR1, GLO1, GLOD5, GLUL, GOSR1, GPBP1, GPR171, GRPEL1, GTF3C6, GUCY1A1, H2AZ1, HACD1,
HADHA, HBB, HBD, HBS1L, HES1, HGSNAT, HHEX, HIGD1A, HLA-DOA, HLA-DQA1, HLA-DQA2, HLA-DQB1, HLA-DQB2, HLA-DRA, HLA-DRB1, HLA-DRB3, HLA-DRB4, HLA-DRB5, HLTF, HNRNPA1, HNRNPA1L2, HNRNPA1L3, HNRNPC, HNRNPCL1, HNRNPCL2,
HNRNPCL4, HNRNPLL, HNRNPR, HOPX, HOXA3, HPGDS, HSP90AA1, HSP90AA4P, HSP90AB1, HSP90AB3P, HSPA1A, HSPA1B, HSPA8, HSPD1, HSPE1, HSPH1, ID1, ID2, ID3, IDH3A, IDS, IFITM1, IFITM2, IFITM3, IFT52,
IKBKB, ING3, INPP4B, ITGAE, ITGAX, ITM2C, JAK3, JAML, JPT1, JUN, JUNB, JUND, KCNAB2, KIFAP3, KLF2, KLF4, KMT2A, KPNA4, LAIR1, LAIR2, LAPTM4A, LBH, LDB1, LDHB, LIMCH1,
LIMS1, LIN7C, LPCAT2, LPIN1, LSM5, LSP1, LXN, LYPLA1, MAN1A1, MAN2A2, MAPRE1, MARF1, MATR3, MBD4, MBOAT7, MCL1, MDK, MED12L, MICAL2, MIDN, MINPP1, MLLT11, MLLT3, MMADHC, MMP2,
MOB1A, MOB1B, MPIG6B, MPP1, MRPL13, MRPL42, MSMO1, MSRB3, MYCT1, MYH10, MYO5C, MZB1, MZT2A, MZT2B, NAA15, NAA38, NAV1, NBAS, NDUFA5, NDUFB9, NET1, NFKBIA, NFKBIE, NHSL2, NINJ1,
NIPSNAP3A, NIPSNAP3B, NLK, NLRP1, NOG, NONO, NPDC1, NPM1, NPR3, NQO2, NR4A2, NRIP1, NT5C3A, NUCLEOLIN, NUDC, NUP98, OBSL1, P2RX5, P2RY14, PA2G4, PABPC1L, PARP9, PAWR, PBX1, PBXIP1,
PCDH9, PDCD10, PDCD4, PDE4B, PDHB, PDIA6, PDLIM1, PDZD8, PHACTR4, PHTF1, PIM2, PIP4K2A, PKIG, PLCB1, PLEK, PLIN2, PLXNC1, PML, PNRC1, POLR2G, PPIA, PPM1F, PPP1CB, PRELID3B, PRKAR2B,
PRMT2, PROM1, PSAP, PSMA1, PSMB3, PSMB6, PSMC4, PSMD6, PSMD7, PSTPIP2, PTGER4, PTPN22, PTPRC, PTPRF, PTTG1, PTTG2, PTTG3P, PUF60, RABAC1, RABGAP1, RALGDS, RAP1B, RAP1BL, RAP2B, RBPMS,
RCSD1, RDH11, RGCC, RGL2, RGS18, RIPOR1, RIPOR3, RNF130, RNF181, RNF213, RNF220, RPF1, RPF2, RPL4, RTN3, S100A10, SAMD9L, SCAPER, SCD, SCN9A, SDCBP, SDK2, SEC13, SEL1L3, SELL,
SEMA3C, SERINC3, SERPINB1, SF3B6, SFXN3, SH2D3C, SH3BGRL, SIAE, SKIL, SKP1, SLC25A37, SLC25A5, SLC40A1, SLC44A1, SMCHD1, SMOX, SMS, SOD2, SORL1, SPAG1, SPINK2, SPTAN1, SPTBN1, SPTLC2, SRI,
SRP19, SRSF6, SSB, SSBP1, SSBP2, SSR1, ST13, ST13P4, ST13P5, STAM, STARD4, STARD9, STIP1, STK4, STON2, STT3A, STXBP5, SYAP1, SYTL4, TAF1D, TAL1, TAX1BP1, TBC1D9B, TCF4, TCF7L2,
TDG, TESPA1, TFPI, THBS1, THOC2, THUMPD1, TIMP1, TIMP3, TMA16, TMBIM6, TMED2, TMEM14B, TMEM14C, TMEM14DP, TMEM14EP, TMEM205, TMEM33, TMEM50B, TMF1, TNFAIP2, TNFAIP8, TNRC6B, TNS3, TPI1, TSPAN2,
TTC1, TUBA1C, TXNIP, U2AF1, UBA7, UBE2D3, UBE2V2, UQCRC2, UQCRH, UQCRHL, UROD, VDAC2, VIM, WDR49, XRCC5, YBX1, YPEL3, YWHAG, YWHAZ, ZDHHC2, ZEB2, ZFP36, ZFP36L2, ZMAT1, ZMYND8,
ZNF146, ZNF334, ZNF692, ZNF706, ZSCAN18

Set: PMC6336197-NIHMS1515792-supplement-Table S1.xlsx-Differentially Exp D genes-Supplemental Table S1 ICGS Identified 2 368 Genes That Are Differentially Expressed Between CMP MEP MKP And ERP ELK3
Study: PMC6336197
